# formation of quadruple SL/U4/U5/U6 snRNP

Organism: Homo sapiens
Source: Gene Ontology annotations
Aspect: biological process
Evidence codes: IEA electronic annotation

Formation of a quadruple snRNP complex composed of the spliced leader (SL) RNA along with the U4/U6-U5 tri-snRNP complex. Interactions that may facilitate this include a duplex between the SL and U6 RNAs and interactions between the U5 RNA and the exon sequence at the 5' splice site within the SL RNA.

Genes annotated directly: involved in, IEA (32):
LOC105377596, Homo sapiens (human) HSALNT0290308, Homo sapiens (human) ncRNA, CYP1B1-AS1, LINC00265, ATP1A1-AS1, Homo sapiens (human) HSALNT0290307, Homo sapiens (human) non-coding RNA, Homo sapiens (human) novel transcript, C1RL-AS1, LOC124906134, Homo sapiens (human) HSALNT0290310, Homo sapiens (human) HSALNT0290309, Homo sapiens (human) HSALNT0290304, LOC107986337, Homo sapiens (human) non-protein coding lnc-HM13-3:1, LOC105370614, LOC107986528, ENO1-AS1, USP2-AS1, Homo sapiens (human) HSALNT0001802, LOC124904972, LOC124903091, LOC105378690, Homo sapiens (human) HSALNT0143440,
LINC02580, LOC100132062, LOC124902190, LOC105370088, LOC124903931, Homo sapiens (human) HSALNT0001803, Homo sapiens (human) HSALNT0098818

Complexes and other annotated entities (400):
- HSALNT0046442: involved in, IEA
- non-protein coding lnc-TF-3:1: involved in, IEA
- HSALNT0116588: involved in, IEA
- HSALNT0159838: involved in, IEA
- HSALNT0085891: involved in, IEA
- HSALNT0259861: involved in, IEA
- non-protein coding lnc-AKT2-2:1: involved in, IEA
- HSALNT0291915: involved in, IEA
- HSALNT0284425: involved in, IEA
- HSALNT0185939: involved in, IEA
- HSALNT0140857: involved in, IEA
- non-protein coding lnc-LRRTM1-14:1: involved in, IEA
- HSALNT0283853: involved in, IEA
- HSALNT0221823: involved in, IEA
- PREDICTED lncRNA (TCONS_00003442): involved in, IEA
- HSALNT0209233: involved in, IEA
- HSALNT0197937: involved in, IEA
- HSALNT0055371: involved in, IEA
- HSALNT0086719: involved in, IEA
- HSALNT0205835: involved in, IEA
- HSALNT0286626: involved in, IEA
- HSALNT0105940: involved in, IEA
- HSALNT0018155: involved in, IEA
- HSALNT0024936: involved in, IEA
- HSALNT0313102: involved in, IEA
- HSALNT0122642: involved in, IEA
- HSALNT0143089: involved in, IEA
- non-protein coding lnc-HBEGF-2:11: involved in, IEA
- HSALNT0168533: involved in, IEA
- HSALNT0110797: involved in, IEA
- HSALNT0078442: involved in, IEA
- HSALNT0231980: involved in, IEA
- HSALNT0098359: involved in, IEA
- HSALNT0296672: involved in, IEA
- non-protein coding lnc-MLLT10-8:1: involved in, IEA
- HSALNT0272177: involved in, IEA
- HSALNT0112492: involved in, IEA
- HSALNT0221816: involved in, IEA
- HSALNT0095137: involved in, IEA
- HSALNT0268826: involved in, IEA
- HSALNT0386364: involved in, IEA
- HSALNT0187615: involved in, IEA
- HSALNT0254446: involved in, IEA
- HSALNT0121843: involved in, IEA
- HSALNT0175896: involved in, IEA
- HSALNT0160413: involved in, IEA
- HSALNT0167998: involved in, IEA
- HSALNT0103125: involved in, IEA
- HSALNT0060109: involved in, IEA
- HSALNT0030916: involved in, IEA
- HSALNT0405655: involved in, IEA
- HSALNT0016306: involved in, IEA
- HSALNT0282516: involved in, IEA
- HSALNT0193961: involved in, IEA
- HSALNT0111787: involved in, IEA
- HSALNT0208478: involved in, IEA
- HSALNT0241013: involved in, IEA
- HSALNT0084942: involved in, IEA
- HSALNT0284800: involved in, IEA
- non-protein coding lnc-COX5B-2:3: involved in, IEA
- HSALNT0022464: involved in, IEA
- non-protein coding lnc-PLA2G1B-2:3: involved in, IEA
- HSALNT0324299: involved in, IEA
- HSALNT0085890: involved in, IEA
- HSALNT0223948: involved in, IEA
- HSALNT0143009: involved in, IEA
- HSALNT0138131: involved in, IEA
- HSALNT0190377: involved in, IEA
- HSALNT0381272: involved in, IEA
- HSALNT0030009: involved in, IEA
- HSALNT0254127: involved in, IEA
- HSALNT0098360: involved in, IEA
- HSALNT0151042: involved in, IEA
- HSALNT0141113: involved in, IEA
- HSALNT0273346: involved in, IEA
- HSALNT0188640: involved in, IEA
- HSALNT0092018: involved in, IEA
- HSALNT0073425: involved in, IEA
- HSALNT0067372: involved in, IEA
- Homo sapiens: involved in, IEA
- HSALNT0137273: involved in, IEA
- HSALNT0098954: involved in, IEA
- HSALNT0229779: involved in, IEA
- HSALNT0101972: involved in, IEA
- HSALNT0258361: involved in, IEA
- HSALNT0019795: involved in, IEA
- non-coding RNA: involved in, IEA
- HSALNT0116535: involved in, IEA
- HSALNT0004989: involved in, IEA
- HSALNT0041751: involved in, IEA
- HSALNT0258362: involved in, IEA
- HSALNT0112930: involved in, IEA
- HSALNT0075185: involved in, IEA
- HSALNT0005121: involved in, IEA
- HSALNT0060110: involved in, IEA
- HSALNT0285419: involved in, IEA
- HSALNT0135935: involved in, IEA
- HSALNT0085889: involved in, IEA
- HSALNT0258363: involved in, IEA
- HSALNT0052055: involved in, IEA
- HSALNT0153946: involved in, IEA
- U6: involved in, IEA
- HSALNT0063951: involved in, IEA
- HSALNT0280495: involved in, IEA
- HSALNT0305736: involved in, IEA
- non-protein coding lnc-ABCG5-4:1: involved in, IEA
- HSALNT0051865: involved in, IEA
- HSALNT0071047: involved in, IEA
- HSALNT0160415: involved in, IEA
- HSALNT0188964: involved in, IEA
- HSALNT0209234: involved in, IEA
- HSALNT0153723: involved in, IEA
- HSALNT0051432: involved in, IEA
- HSALNT0026339: involved in, IEA
- HSALNT0407531: involved in, IEA
- non-protein coding lnc-VMP1-8:1: involved in, IEA
- HSALNT0389253: involved in, IEA
- HSALNT0269402: involved in, IEA
- HSALNT0221578: involved in, IEA
- non-protein coding lnc-PLA2G1B-2:1: involved in, IEA
- HSALNT0043408: involved in, IEA
- HSALNT0175426: involved in, IEA
- HSALNT0109507: involved in, IEA
- HSALNT0177306: involved in, IEA
- HSALNT0066797: involved in, IEA
- HSALNT0210641: involved in, IEA
- HSALNT0073444: involved in, IEA
- HSALNT0111267: involved in, IEA
- HSALNT0123427: involved in, IEA
- non-protein coding lnc-ST3GAL6-1:4: involved in, IEA
- HSALNT0124085: involved in, IEA
- HSALNT0003801: involved in, IEA
- non-protein coding lnc-WNT10A-4:3: involved in, IEA
- HSALNT0381273: involved in, IEA
- HSALNT0405656: involved in, IEA
- HSALNT0078105: involved in, IEA
- HSALNT0291917: involved in, IEA
- HSALNT0104192: involved in, IEA
- HSALNT0123838: involved in, IEA
- HSALNT0062071: involved in, IEA
- HSALNT0280566: involved in, IEA
- HSALNT0214485: involved in, IEA
- HSALNT0016774: involved in, IEA
- long intergenic non-protein coding RNA 2584: involved in, IEA
- non-protein coding lnc-ST3GAL6-1:5: involved in, IEA
- non-protein coding lnc-IDNK-3:2: involved in, IEA
- HSALNT0187414: involved in, IEA
- HSALNT0239726: involved in, IEA
- HSALNT0057192: involved in, IEA
- HSALNT0008447: involved in, IEA
- HSALNT0041984: involved in, IEA
- HSALNT0082147: involved in, IEA
- HSALNT0025492: involved in, IEA
- non-protein coding lnc-DPRX-2:1: involved in, IEA
- HSALNT0252051: involved in, IEA
- non-protein coding lnc-HBEGF-2:8: involved in, IEA
- HSALNT0313101: involved in, IEA
- HSALNT0152863: involved in, IEA
- HSALNT0039227: involved in, IEA
- HSALNT0018521: involved in, IEA
- HSALNT0140856: involved in, IEA
- HSALNT0159042: involved in, IEA
- HSALNT0017546: involved in, IEA
- non-protein coding lnc-ANKRD30BL-3:3: involved in, IEA
- HSALNT0070003: involved in, IEA
- novel transcript: involved in, IEA
- HSALNT0185247: involved in, IEA
- non-protein coding lnc-WNT10A-4:1: involved in, IEA
- HSALNT0087546: involved in, IEA
- HSALNT0057188: involved in, IEA
- HSALNT0186765: involved in, IEA
- HSALNT0175756: involved in, IEA
- HSALNT0174351: involved in, IEA
- HSALNT0221550: involved in, IEA
- HSALNT0283283: involved in, IEA
- HSALNT0115825: involved in, IEA
- HSALNT0123785: involved in, IEA
- U4 spliceosomal RNA: involved in, IEA
- HSALNT0267396: involved in, IEA
- HSALNT0009091: involved in, IEA
- HSALNT0061183: involved in, IEA
- HSALNT0143335: involved in, IEA
- HSALNT0032382: involved in, IEA
- HSALNT0031696: involved in, IEA
- HSALNT0090234: involved in, IEA
- HSALNT0307287: involved in, IEA
- HSALNT0141087: involved in, IEA
- HSALNT0251735: involved in, IEA
- HSALNT0232746: involved in, IEA
- HSALNT0150454: involved in, IEA
- HSALNT0291914: involved in, IEA
- HSALNT0176499: involved in, IEA
- ATOH7: involved in, IEA
- HSALNT0013244: involved in, IEA
- HSALNT0110261: involved in, IEA
- HSALNT0182040: involved in, IEA
- HSALNT0291560: involved in, IEA
- non-protein coding lnc-MRPS14-1:6: involved in, IEA
- HSALNT0221551: involved in, IEA
- HSALNT0122641: involved in, IEA
- HSALNT0296673: involved in, IEA
- non-protein coding lnc-AMMECR1L-3:1: involved in, IEA
- HSALNT0159032: involved in, IEA
- HSALNT0405653: involved in, IEA
- HSALNT0175755: involved in, IEA
- HSALNT0055963: involved in, IEA
- HSALNT0095138: involved in, IEA
- HSALNT0193953: involved in, IEA
- HSALNT0187469: involved in, IEA
- HSALNT0222200: involved in, IEA
- HSALNT0405657: involved in, IEA
- non-protein coding lnc-ERI1-11:9: involved in, IEA
- non-protein coding lnc-ULBP3-3:1: involved in, IEA
- non-protein coding lnc-LYPD6-2:14: involved in, IEA
- HSALNT0013697: involved in, IEA
- HSALNT0152857: involved in, IEA
- HSALNT0264887: involved in, IEA
- HSALNT0141371: involved in, IEA
- HSALNT0282650: involved in, IEA
- HSALNT0239200: involved in, IEA
- HSALNT0221825: involved in, IEA
- HSALNT0177084: involved in, IEA
- novel transcript, antisense to ORAI1: involved in, IEA
- HSALNT0143005: involved in, IEA
- HSALNT0199010: involved in, IEA
- HSALNT0096702: involved in, IEA
- non-protein coding lnc-LYPD6-2:8: involved in, IEA
- HSALNT0146977: involved in, IEA
- non-protein coding lnc-CCDC87-1:1: involved in, IEA
- HSALNT0080076: involved in, IEA
- non-protein coding lnc-HTR1D-1:1: involved in, IEA
- HSALNT0407529: involved in, IEA
- HSALNT0001804: involved in, IEA
- HSALNT0231272: involved in, IEA
- HSALNT0200550: involved in, IEA
- HSALNT0262354: involved in, IEA
- HSALNT0227264: involved in, IEA
- HSALNT0017841: involved in, IEA
- HSALNT0034135: involved in, IEA
- HSALNT0158003: involved in, IEA
- HSALNT0229773: involved in, IEA
- PREDICTED lncRNA (TCONS_00019049): involved in, IEA
- HSALNT0329790: involved in, IEA
- HSALNT0078444: involved in, IEA
- HSALNT0031409: involved in, IEA
- HSALNT0146948: involved in, IEA
- HSALNT0277009: involved in, IEA
- HSALNT0285507: involved in, IEA
- HSALNT0045530: involved in, IEA
- HSALNT0225894: involved in, IEA
- HSALNT0243416: involved in, IEA
- non-protein coding lnc-EED-4:1: involved in, IEA
- HSALNT0124750: involved in, IEA
- HSALNT0031794: involved in, IEA
- HSALNT0051893: involved in, IEA
- HSALNT0097948: involved in, IEA
- HSALNT0250796: involved in, IEA
- HSALNT0111135: involved in, IEA
- HSALNT0072066: involved in, IEA
- HSALNT0108685: involved in, IEA
- HSALNT0287853: involved in, IEA
- HSALNT0346610: involved in, IEA
- HSALNT0177704: involved in, IEA
- HSALNT0053313: involved in, IEA
- HSALNT0152862: involved in, IEA
- HSALNT0160414: involved in, IEA
- non-protein coding lnc-RPUSD4-1:1: involved in, IEA
- HSALNT0154056: involved in, IEA
- HSALNT0128148: involved in, IEA
- HSALNT0073442: involved in, IEA
- non-protein coding lnc-BARX2-3:1: involved in, IEA
- HSALNT0135107: involved in, IEA
- HSALNT0285615: involved in, IEA
- HSALNT0030642: involved in, IEA
- HSALNT0073443: involved in, IEA
- HSALNT0105939: involved in, IEA
- HSALNT0208988: involved in, IEA
- HSALNT0009155: involved in, IEA
- HSALNT0193753: involved in, IEA
- HSALNT0091959: involved in, IEA
- HSALNT0039335: involved in, IEA
- HSALNT0123167: involved in, IEA
- HSALNT0043864: involved in, IEA
- HSALNT0284801: involved in, IEA
- HSALNT0006116: involved in, IEA
- non-protein coding lnc-MAP10-6:2: involved in, IEA
- HSALNT0082199: involved in, IEA
- HSALNT0214375: involved in, IEA
- HSALNT0073987: involved in, IEA
- HSALNT0115228: involved in, IEA
- HSALNT0208985: involved in, IEA
- HSALNT0204333: involved in, IEA
- HSALNT0273347: involved in, IEA
- HSALNT0074326: involved in, IEA
- non-protein coding lnc-AMMECR1L-3:2: involved in, IEA
- HSALNT0212540: involved in, IEA
- HSALNT0141563: involved in, IEA
- HSALNT0094990: involved in, IEA
- HSALNT0258360: involved in, IEA
- HSALNT0294860: involved in, IEA
- non-protein coding lnc-FAM84B-86:1: involved in, IEA
- HSALNT0180850: involved in, IEA
- HSALNT0126550: involved in, IEA
- HSALNT0122640: involved in, IEA
- HSALNT0407530: involved in, IEA
- non-protein coding lnc-NBN-2:1: involved in, IEA
- HSALNT0252531: involved in, IEA
- HSALNT0121174: involved in, IEA
- non-protein coding lnc-CCDC32-3:1: involved in, IEA
- HSALNT0143006: involved in, IEA
- HSALNT0144657: involved in, IEA
- HSALNT0134887: involved in, IEA
- HSALNT0211511: involved in, IEA
- HSALNT0365175: involved in, IEA
- HSALNT0094693: involved in, IEA
- HSALNT0140858: involved in, IEA
- HSALNT0405654: involved in, IEA
- non-protein coding lnc-ST3GAL6-1:3: involved in, IEA
- HSALNT0060245: involved in, IEA
- non-protein coding lnc-NDUFS5-4:1: involved in, IEA
- HSALNT0070657: involved in, IEA
- HSALNT0031787: involved in, IEA
- HSALNT0136206: involved in, IEA
- HSALNT0125375: involved in, IEA
- HSALNT0024628: involved in, IEA
- HSALNT0010650: involved in, IEA
- HSALNT0232855: involved in, IEA
- HSALNT0116584: involved in, IEA
- HSALNT0339134: involved in, IEA
- HSALNT0286332: involved in, IEA
- HSALNT0094983: involved in, IEA
- HSALNT0062050: involved in, IEA
- HSALNT0163475: involved in, IEA
- HSALNT0136207: involved in, IEA
- HSALNT0064948: involved in, IEA
- HSALNT0152858: involved in, IEA
- HSALNT0138726: involved in, IEA
- novel transcript, sense intronic to FBXO16: involved in, IEA
- HSALNT0221824: involved in, IEA
- non-protein coding lnc-CEP57L1-3:1: involved in, IEA
- HSALNT0102643: involved in, IEA
- non-protein coding lnc-METTL14-3:11: involved in, IEA
- HSALNT0381274: involved in, IEA
- HSALNT0055024: involved in, IEA
- HSALNT0064110: involved in, IEA
- HSALNT0059211: involved in, IEA
- HSALNT0284764: involved in, IEA
- HSALNT0308550: involved in, IEA
- HSALNT0019794: involved in, IEA
- HSALNT0381910: involved in, IEA
- HSALNT0259924: involved in, IEA
- HSALNT0031788: involved in, IEA
- HSALNT0140099: involved in, IEA
- HSALNT0177083: involved in, IEA
- HSALNT0268028: involved in, IEA
- HSALNT0086243: involved in, IEA
- HSALNT0122230: involved in, IEA
- HSALNT0016806: involved in, IEA
- HSALNT0146207: involved in, IEA
- HSALNT0129892: involved in, IEA
- non-protein coding lnc-MAP10-6:1: involved in, IEA
- HSALNT0254152: involved in, IEA
- HSALNT0111476: involved in, IEA
- HSALNT0291918: involved in, IEA
- non-protein coding lnc-MRPS14-1:3: involved in, IEA
- DLGAP1 antisense RNA 3: involved in, IEA
- HSALNT0050797: involved in, IEA
- HSALNT0175560: involved in, IEA
- HSALNT0010657: involved in, IEA
- HSALNT0159801: involved in, IEA
- HSALNT0264683: involved in, IEA
- HSALNT0253608: involved in, IEA
- HSALNT0056941: involved in, IEA
- U6 snRNA from Homo sapiens (PDB 8QXD, chain 6): involved in, IEA
- non-protein coding lnc-MPP7-9:2: involved in, IEA
- HSALNT0015518: involved in, IEA
- HSALNT0175754: involved in, IEA
- HSALNT0219398: involved in, IEA
- non-protein coding lnc-PCSK1-1:2: involved in, IEA
- HSALNT0098955: involved in, IEA
- HSALNT0123691: involved in, IEA
- HSALNT0291916: involved in, IEA
- HSALNT0166727: involved in, IEA
- HSALNT0030008: involved in, IEA
- non-protein coding lnc-IDNK-3:4: involved in, IEA
- HSALNT0053314: involved in, IEA
- HSALNT0150917: involved in, IEA
- HSALNT0161280: involved in, IEA
- HSALNT0165700: involved in, IEA
- HSALNT0011403: involved in, IEA
- HSALNT0032374: involved in, IEA
- HSALNT0143010: involved in, IEA
- HSALNT0111271: involved in, IEA
- HSALNT0060879: involved in, IEA
- HSALNT0245273: involved in, IEA
- HSALNT0086178: involved in, IEA
- HSALNT0102103: involved in, IEA
- HSALNT0241035: involved in, IEA
- HSALNT0212747: involved in, IEA
- HSALNT0043406: involved in, IEA

Identifier: GO:0000353
Parent terms: is a protein-RNA complex assembly; part of mRNA trans splicing, SL addition
